# adenocarcinoma in situ

Organism: Homo sapiens
Source: Alliance of Genome Resources disease annotations
Evidence codes: IDA direct assay

An in situ carcinoma that derives from epithelial cells of glandular origin.

Associated genes (1):
- FANCF (FA complementation group F): implicated, IDA PMID:14647419

Identifier: DOID:4943
Synonyms: Intraepithelial Adenocarcinoma; intraepithelial adenocarcinomas; Preinvasive Adenocarcinoma; preinvasive adenocarcinomas
Parent terms: is a adenocarcinoma; is a in situ carcinoma; is a Morphological and Microscopic Findings
